Organism: Mus musculus
Source: MSigDB 2026.2.Mm, Mammalian Phenotype Ontology

Members (20):
Ihh, Zeb1, Bmpr1b, Shh, Hoxd12, Hoxd13, Flnb, Fbn1, Lmbr1, Sfn, Gas1, Gdf5, Mir92-1, Gli3, Evx2, Rspo2, Zbtb16, Adamts17, Adamtsl2, Ror2

Gene set: MP_BRACHYPHALANGIA
abnormally short phalanges
Exact source: MP:0002543
